Organism: Rattus norvegicus
Source: Gene Ontology annotations
Aspect: biological process
Evidence codes: IEA electronic annotation; IEP expression pattern; ISO sequence orthology

Genes annotated directly (2):
- Hlcs (holocarboxylase synthetase): involved in, IEP PMID:16359899; IEA; ISO
- Otc (ornithine transcarbamylase): involved in, IEP PMID:8558326

GO term: response to biotin
Any process that results in a change in state or activity of a cell or an organism (in terms of movement, secretion, enzyme production, gene expression, etc.) as a result of a biotin stimulus.
Identifier: GO:0070781
Synonyms: response to Bios IIB; response to coenzyme R; response to vitamin B7; response to vitamin H
Parent terms: is a response to vitamin; is a response to nitrogen compound; is a response to oxygen-containing compound
